# snRNA processing (GO:0016180)

Organism: Drosophila melanogaster
Source: FlyEnrichr library GO Biological Process 2018
Set type: genes annotated to a Gene Ontology biological process

Genes (16):
- Cdk8 (Cyclin-dependent kinase 8)
- IntS8 (Integrator 8)
- IntS3 (Integrator 3)
- IntS12 (Integrator 12)
- omd (oocyte maintenance defects)
- IntS1 (Integrator 1)
- CycC (Cyclin C)
- IntS14 (Integrator 14)
- IntS11 (Integrator 11)
- IntS4 (Integrator 4)
- IntS10 (Integrator 10)
- IntS2 (Integrator 2)
- defl (deflated)
- IntS9 (Integrator 9)
- asun (asunder)
- IntS6 (Integrator 6)
